Disease: Immunodeficiency 83
Species: Rattus norvegicus
Database: Rat Genome Database disease ontology annotations
Description: Characterized primarily by increased susceptibility to viral infections. Caused by homozygous, compound heterozygous, or heterozygous mutation in the TLR3 gene on chromosome 4q35. (OMIM)
Identifier: DOID:9009130
Synonyms: encephalopathy, acute, infection-induced, susceptibility to, 2; HERPES SIMPLEX ENCEPHALITIS, SUSCEPTIBILITY TO, 2; IIAE2; IMD83; Immunodeficiency 83, susceptibility to viral infections; PNEUMONITIS, INFECTION (VIRAL)-INDUCED, SUSCEPTIBILITY TO
Parent terms: is a primary immunodeficiency disease; is a Herpes Simplex Encephalitis
Evidence codes: ISO sequence orthology

Genes annotated directly (1):
- Tlr3 (toll-like receptor 3): ISO from ClinVar PMID:17872438 | susceptibility, ISO from OMIM
